Relations of Homo sapiens ZSCAN5B in curated interaction databases, through Pathway Commons

ZSCAN5B interacts with H1-5 (IntAct/BioGRID) [PMID 30021884]; HOMEZ (BioGRID) [PMID 32296183]; PSPC1 (IntAct/BioGRID) [PMID 32296183]; RINT1 (IntAct/BioGRID) [PMID 32296183]; ZBTB7B (IntAct/BioGRID) [PMID 32296183].